Organism: Mus musculus
Source: Alliance of Genome Resources curated wild-type expression
Aspect: anatomical structure
Further genes annotated only to more specific terms: 503

Genes expressed here (157):
- Cdh3: (TS20, RNA in situ) PMID:33297480
- Atf5 (activating transcription factor 5): (TS20, RNA in situ) PMID:19712269
- Mylpf: (TS20, RNA in situ) PMID:8076526
- Eno3 (enolase 3, beta muscle): (TS20, RNA in situ) PMID:1525038
- Gas2: (TS22, RNA in situ) PMID:10049561
- Sim2: (TS20, RNA in situ) PMID:19123137; (TS21, RNA in situ) PMID:20589901
- Lgr4 (leucine-rich repeat-containing G protein-coupled receptor 4): (TS22, RNA in situ) PMID:29769720
- Edn3: (TS20, RNA in situ) PMID:9895385
- Gsc: (TS21, RNA in situ) PMID:9566956
- Lpar1: (TS20, RNA in situ) PMID:18924241
- Sall4 (spalt like transcription factor 4): (TS20, RNA in situ) PMID:30401915
- Sparc: (TS23, RNA in situ) PMID:3339096
- Hdac3: (TS21, RNA in situ) PMID:20979029
- Igf2 (insulin-like growth factor 2): (TS20, RNA in situ) PMID:9685224
- Lgr5: (TS22, RNA in situ) PMID:29769720
- Irx3: (TS20, RNA in situ) PMID:11520674
- Sox9: (TS20, RNA in situ) PMID:20978074; (TS20, RNA in situ) PMID:18644788; 3 more
- Twist1: (TS20, RNA in situ) PMID:8901056
- Hoxd12: (TS20, RNA in situ) PMID:2574828
- Itga1: (TS20, RNA in situ) PMID:15739233
- Eya4: (TS20, RNA in situ) PMID:9887327
- Myf5: (TS20, immunohistochemistry) PMID:9428409
- Sfrp2: (TS22, RNA in situ) PMID:18729207; (TS21, RNA in situ) PMID:19185060; 4 more
- Cdh11: (TS20, RNA in situ) PMID:7750650; (TS21, RNA in situ) PMID:9675053
- Hes6: (TS21, RNA in situ) PMID:11044617; (TS20, RNA in situ) PMID:11044617
- Hibadh: (TS20, RNA in situ) PMID:15509224
- Gjb1: (TS21, immunohistochemistry) PMID:1338686
- Fn1: (TS22, immunohistochemistry) PMID:15739233; (TS20, immunohistochemistry) PMID:15739233
- Tmem119: (TS20, RNA in situ) PMID:20025746; (TS23, immunohistochemistry) PMID:20025746
- Tbx3: (TS20, RNA in situ) PMID:8853987
- Dkk1: (TS20, RNA in situ) PMID:19477957; (TS21, RNA in situ) PMID:19185060
- Wnt4: (TS21, RNA in situ) PMID:15371327
- Hmcn1: (TS22, RNA in situ) PMID:34504132
- Cxcl14: (TS21, RNA in situ) PMID:21038449; (TS20, RNA in situ) PMID:21038449
- Pbx3: (TS20, RNA in situ) PMID:16434237
- Mmp13: (TS26, RNA in situ) PMID:10495271
- Fgfr3: (TS20, RNA in situ) PMID:10571691
- Ntf3: (TS23, knock-in reporter) PMID:8982156; (TS21, knock-in reporter) PMID:8982156
- Lmx1b: (TS21, RNA in situ) PMID:20589901; (TS21, immunohistochemistry) PMID:35552394; 3 more
- Irx5: (TS20, RNA in situ) PMID:11520674
- Myod1: (TS23, RNA in situ) PMID:33347679; (TS20, immunohistochemistry) PMID:9428409; 1 more
- Plpp3: (TS20, knock-in reporter) PMID:19123136; (TS20, RNA in situ) PMID:19123136
- Cryab: (TS20, RNA in situ) PMID:8989522
- Wnt5b: (TS20, RNA in situ) PMID:19185060; (TS23, RNA in situ) PMID:19185060; 1 more
- Tbx18: (TS20, RNA in situ) PMID:11118889
- Col2a1: (TS20, RNA in situ) PMID:20978074; (TS20, RNA in situ) PMID:25448692; 1 more
- Chodl: (TS20, immunohistochemistry) PMID:12711387
- Atf2: (TS20, RNA in situ) PMID:19712269
- Bmp7: (TS20, RNA in situ) PMID:8792608
- Foxf2: (TS21, RNA in situ) PMID:20589901
- Col5a2: (TS24, RNA in situ) PMID:1297453
- Itga5: (TS20, RNA in situ) PMID:15739233
- Lmna (lamin A): (TS20, immunohistochemistry) PMID:2680424
- Pax7: (TS20, RNA in situ) PMID:15132998
- Tbx15: (TS20, RNA in situ) PMID:15652702
- Wif1: (TS20, RNA in situ) PMID:19185060; (TS23, RNA in situ) PMID:19185060
- Wnt9a: (TS21, RNA in situ) PMID:15371327; (TS23, RNA in situ) PMID:19185060
- Nes: (TS20, immunohistochemistry) PMID:9084133; (TS20, RNA in situ) PMID:9084133; 1 more
- Jag1: (TS20, RNA in situ) PMID:16169709
- Rarg: (TS20, RNA in situ) PMID:2556642
- Col1a2 (collagen, type I, alpha 2): (TS21, RNA in situ) PMID:10633870
- Fap: (TS21, immunohistochemistry) PMID:10629066
- Scx (scleraxis scleraxis bHLH transcription factor): (TS23, RNA in situ) PMID:14568104; (TS20, RNA in situ) PMID:17497702; 2 more
- Hdac2: (TS21, RNA in situ) PMID:20979029
- Tax1bp1: (TS20, RNA in situ) PMID:15509224
- Pitx2: (TS21, knock-in reporter) PMID:17166778; (TS20, knock-in reporter) PMID:17166778; 1 more
- Ets2: (TS20, RNA in situ) PMID:12128217
- Znrf3: (TS22, RNA in situ) PMID:29769720
- Shox2: (TS20, RNA in situ) PMID:9466998
- Des: (TS20, immunohistochemistry) PMID:11171399
- Daam1 (dishevelled associated activator of morphogenesis 1): (TS20, RNA in situ) PMID:15533824
- Oprk1: (TS21, RNA in situ) PMID:20589901
- Hhip: (TS22, RNA in situ) PMID:10050855
- Gli3: (TS22, RNA in situ) PMID:11472848; (TS20, RNA in situ) PMID:9438426; 2 more
- Myog: (TS20, RNA in situ) PMID:8076526; (TS20, RNA in situ) PMID:8854889; 3 more
- Slitrk1: (TS21, RNA in situ) PMID:20589901
- Shh: (TS20, RNA in situ) PMID:19477957; (TS20, RNA in situ) PMID:9073443
- Rbm24: (TS20, RNA in situ) PMID:25217815
- Hoxa13: (TS20, RNA in situ) PMID:33297480; (TS20, RNA in situ) PMID:15509224
- Zeb1: (TS20, RNA in situ) PMID:9389660
- Unc5b: (TS20, RNA in situ) PMID:12351186
- Hlx: (TS20, RNA in situ) PMID:8901056
- Pth1r: (TS20, RNA in situ) PMID:7524627
- Postn: (TS24, immunohistochemistry) PMID:18040074
- E330013P04Rik (RIKEN cDNA E330013P04 gene): (TS21, RNA in situ) PMID:20589901
- Mmp9: (TS24, RNA in situ) PMID:8132709
- Aldh1a2: (TS20, RNA in situ) PMID:9106168
- Sstr1: (TS21, RNA in situ) PMID:20589901
- Vegfa: (TS26, RNA in situ) PMID:10495271
- Zscan10: (TS20, RNA in situ) PMID:17628018
- Tspan5: (TS21, RNA in situ) PMID:11472858
- Sostdc1: (TS22, knock-in reporter) PMID:23994639
- Hoxd9: (TS20, RNA in situ) PMID:2569970; (TS20, RNA in situ) PMID:2574828
- Hoxa11: (TS23, knock-in reporter) PMID:18942146; (TS22, RNA in situ) PMID:7789268; 1 more
- Ccn4: (TS21, RNA in situ) PMID:19185060; (TS23, RNA in situ) PMID:19185060; 1 more
- Tfap2a: (TS20, RNA in situ) PMID:1989904
- Prrx2: (TS22, immunohistochemistry) PMID:11748565; (TS25, RNA in situ) PMID:7577675
- Sfrp1: (TS23, RNA in situ) PMID:19185060; (TS21, RNA in situ) PMID:18729207
- Sfrp4: (TS23, RNA in situ) PMID:19185060
- Itgav (integrin alpha V): (TS20, RNA in situ) PMID:15739233
- Ror2: (TS21, knock-in reporter) PMID:10700181
- Fgf5: (TS21, RNA in situ) PMID:1794310; (TS20, RNA in situ) PMID:1794310; 1 more
- Cdh2: (TS23, RNA in situ) PMID:21267068
- Sulf1: (TS24, RNA in situ) PMID:18213582
- Dusp6: (TS20, RNA in situ) PMID:12128234
- Hoxa11os: (TS22, RNA in situ) PMID:7789268
- Hdac1: (TS21, RNA in situ) PMID:20979029
- Zbtb18: (TS20, RNA in situ) PMID:20059953
- Creb5 (cAMP responsive element binding protein 5): (TS20, RNA in situ) PMID:33297480
- Hmgn1: (TS22, RNA in situ) PMID:16382150; (TS20, RNA in situ) PMID:16382150; 1 more
- Prrx1: (TS20, immunohistochemistry) PMID:31278164; (TS25, RNA in situ) PMID:7577675; 3 more
- Wnt16: (TS20, RNA in situ) PMID:18364260; (TS23, RNA in situ) PMID:19185060
- Tac1 (tachykinin 1): (TS23, RNA in situ) PMID:7545574
- Wnt7b: (TS21, RNA in situ) PMID:19185060; (TS23, RNA in situ) PMID:19185060
- Pkdcc: (TS20, RNA in situ) PMID:23792766
- Bglap2 (bone gamma-carboxyglutamate protein 2): (TS26, RNA in situ) PMID:10495271; (TS21, RNA in situ) PMID:10495271; 1 more
- Fstl1 (follistatin-like 1): (TS20, RNA in situ) PMID:17129766
- Gja1: (TS20, RNA in situ) PMID:9438343
- Hoxd4: (TS20, RNA in situ) PMID:2574828
- Pax1: (TS20, RNA in situ) PMID:7607069
- Snd1: (TS20, RNA in situ) PMID:26633036; (TS21, RNA in situ) PMID:26633036
- Gdf11: (TS20, RNA in situ) PMID:10075854
- Lbx1: (TS20, RNA in situ) PMID:10653966; (TS20, RNA in situ) PMID:22987640
- Nbl1: (TS20, RNA in situ) PMID:9831647
- Gdf5: (TS20, RNA in situ) PMID:28169396; (TS20, RNA in situ) PMID:8145850; 2 more
- Foxc1: (TS20, knock-in reporter) PMID:9635428
- Pax9: (TS20, RNA in situ) PMID:16169709; (TS21, RNA in situ) PMID:20589901
- Epha7 (Eph receptor A7): (TS20, immunohistochemistry) PMID:25710467
- Epha4: (TS20, immunohistochemistry) PMID:25710467
- Prdm1: (TS20, RNA in situ) PMID:18039967
- Pimreg: (TS20, RNA in situ) PMID:19383357
- Cdon (cell adhesion associated, oncogene regulated): (TS20, RNA in situ) PMID:10974670
- Slit3: (TS21, RNA in situ) PMID:33347679
- Gli1: (TS21, RNA in situ) PMID:10495271; (TS20, RNA in situ) PMID:10495271; 1 more
- Dixdc1 (DIX domain containing 1): (TS20, RNA in situ) PMID:16378754
- Runx2: (TS22, RNA in situ) PMID:10495271; (TS26, RNA in situ) PMID:10495271; 1 more
- Dkk3: (TS23, RNA in situ) PMID:19185060
- Cdh5 (cadherin 5): (TS23, RNA in situ) PMID:33347679
- Col1a1: (TS21, RNA in situ) PMID:10633870
- Igfbp2: (TS22, RNA in situ) PMID:9685224
- Rxrg: (TS20, RNA in situ) PMID:8199055
- Crim1: (TS24, knock-in reporter) PMID:17106887
- Bin1: (TS20, RNA in situ) PMID:19633357
- Crabp1: (TS20, RNA in situ) PMID:2556642
- Hoxd10: (TS20, RNA in situ) PMID:2574828
- Ptch1: (TS20, RNA in situ) PMID:19477957
- Wnt11: (TS23, RNA in situ) PMID:19185060; (TS21, RNA in situ) PMID:19185060; 1 more
- Bmp2: (TS20, RNA in situ) PMID:33297480
- Bglap: (TS21, RNA in situ) PMID:10495271; (TS26, RNA in situ) PMID:10495271; 1 more
- Por (cytochrome p450 oxidoreductase): (TS23, RNA in situ) PMID:10633870; (TS22, RNA in situ) PMID:10633870; 1 more
- Hoxd11: (TS20, RNA in situ) PMID:19248778; (TS20, RNA in situ) PMID:2574828
- Met (met proto-oncogene, receptor tyrosine kinase): (TS20, RNA in situ) PMID:22987640
- Dnmt3a: (TS22, immunohistochemistry) PMID:12351185
- Gli2: (TS20, RNA in situ) PMID:9438426
- Msx1: (TS20, RNA in situ) PMID:8792608
- Rpa1: (TS21, immunohistochemistry) PMID:40834068; (TS20, immunohistochemistry) PMID:40834068
- Itga4: (TS20, immunohistochemistry) PMID:15739233

Structure: forelimb mesenchyme
Identifier: EMAPA:32628
Parent terms: is a limb mesenchyme; part of forelimb
Child terms with annotated genes: elbow mesenchyme (30); forearm mesenchyme (196); shoulder mesenchyme (42); upper arm mesenchyme (206); hand mesenchyme (314); forelimb pre-cartilage condensation (112); forelimb cartilage condensation (231); forelimb joint primordium (27)
